Organism: Mus musculus
Source: MSigDB 2026.2.Mm, Mammalian Phenotype Ontology

Members (47):
- Nxn (nucleoredoxin)
- Ambra1 (autophagy/beclin 1 regulator 1)
- Cdk20 (cyclin dependent kinase 20)
- Sp8 (trans-acting transcription factor 8)
- Hesx1 (homeobox gene expressed in ES cells)
- Fuz (fuzzy planar cell polarity protein)
- Nubp2 (nucleotide binding protein 2)
- Tacc3 (transforming, acidic coiled-coil containing protein 3)
- Pcgf3 (polycomb group ring finger 3)
- Ctnnb1 (catenin beta 1)
- Tulp3 (TUB like protein 3)
- Cep135 (centrosomal protein 135)
- Gnb1 (guanine nucleotide binding protein (G protein), beta 1)
- Pak1ip1 (PAK1 interacting protein 1)
- Esrp1 (epithelial splicing regulatory protein 1)
- Grhl2 (grainyhead like transcription factor 2)
- Rab34 (RAB34, member RAS oncogene family)
- Tfap2a (transcription factor AP-2, alpha)
- Apaf1 (apoptotic peptidase activating factor 1)
- Alx3 (aristaless-like homeobox 3)
- Ski (ski proto-oncogene)
- Csgalnact1 (chondroitin sulfate N-acetylgalactosaminyltransferase 1)
- Nosip (nitric oxide synthase interacting protein)
- Shroom3 (shroom family member 3)
- Pax6 (paired box 6)
- Pdgfra (platelet derived growth factor receptor, alpha polypeptide)
- Sumo1 (small ubiquitin-like modifier 1)
- Rdh10 (retinol dehydrogenase 10 (all-trans))
- Fbxo11 (F-box protein 11)
- Amt (aminomethyltransferase)
- Zeb1 (zinc finger E-box binding homeobox 1)
- Mmachc (methylmalonic aciduria cblC type, with homocystinuria)
- Mllt10 (myeloid/lymphoid or mixed-lineage leukemia; translocated to, 10)
- Pibf1 (progesterone immunomodulatory binding factor 1)
- Gtf2ird1 (general transcription factor II I repeat domain-containing 1)
- Cdk13 (cyclin dependent kinase 13)
- Tet1 (tet methylcytosine dioxygenase 1)
- Trim71 (tripartite motif-containing 71)
- Ptov1 (prostate tumor over expressed gene 1)
- Slc25a1 (solute carrier family 25 (mitochondrial carrier, citrate transporter), member 1)
- Cecr2 (CECR2, histone acetyl-lysine reader)
- Tbc1d32 (TBC1 domain family, member 32)
- Morc2a (microrchidia 2A)
- Gtf2i (general transcription factor II I)
- Wdpcp (WD repeat containing planar cell polarity effector)
- Pign (phosphatidylinositol glycan anchor biosynthesis, class N)
- Togaram1 (TOG array regulator of axonemal microtubules 1)

Set: MP_FACIAL_CLEFT
a cleft resulting from incomplete merging or fusion of any of the embryonic facial processes that normally unite to form the face
Exact source: MP:0008797
